T cell extravasation (GO:0072683)
Homo sapiens, miEAA, GO Annotations indirect mature

microRNAs (31):
- hsa-miR-4258
- hsa-miR-365a-5p
- hsa-miR-6872-3p
- hsa-miR-7151-3p
- hsa-miR-8485
- hsa-miR-636
- hsa-let-7b-5p
- hsa-miR-218-5p
- hsa-miR-98-3p
- hsa-let-7b-3p
- hsa-miR-6789-3p
- hsa-miR-877-3p
- hsa-miR-365b-5p
- hsa-miR-4438
- hsa-miR-1185-1-3p
- hsa-let-7a-3p
- hsa-miR-6778-3p
- hsa-miR-8052
- hsa-miR-603
- hsa-miR-3199
- hsa-miR-4740-3p
- hsa-let-7f-2-3p
- hsa-miR-3941
- hsa-let-7f-1-3p
- hsa-miR-30a-5p
- hsa-miR-362-3p
- hsa-miR-329-3p
- hsa-miR-4707-3p
- hsa-miR-4789-5p
- hsa-miR-1185-2-3p
- hsa-miR-615-3p
